microRNA set: Cardiac fibrosis
Species: Homo sapiens
Database: miEAA, MNDR precursor

microRNAs (3):
- hsa-mir-21
- hsa-mir-150
- hsa-mir-125b-1
